microRNA set: GUAUUGG
Species: Gallus gallus
Database: miEAA, miRBase Seed family mature

microRNAs (1):
gga-miR-1805-3p
